Set: Camptocormism
Species: Homo sapiens
Database: Enrichr library Rare Diseases AutoRIF ARCHS4 Predictions
Set type: genes associated with a disease
Resource: https://amp.pharm.mssm.edu/geneshot/

Genes (200):
ABLIM2, ABRA, AC013461.1, ACO2, ACTA1, ACTN2, ACTN3, ADPRHL1, ADSS1, AGL, ALPK3, AMPD1, ANKRD2, ANKRD23, APOBEC2, ASB10, ASB11, ASB2, ATP2A1, ATP2A2, BIN1, BTBD1, C10orf71, CA3, CACNA1S,
CACNG1, CAND2, CAP2, CASQ1, CASQ2, CAVIN4, CH17-472G23.4, CKM, CKMT2, CLIC5, CMYA5, COBL, COQ8A, CORO6, COX6A2, CSRP3, CTNNA3, DCAF6, DES, DHRS7C, DUSP13B, DUSP29, ECPAS, EEF1A2, ENO3,
ESRRA, FABP3, FBP2, FBXO40, FHL1, FHL3, FITM1, FXYD1, FYCO1, GOT1, GPD1L, GYS1, HHATL, HJV, HRC, HSPB6, HSPB7, HSPB8, JPH1, JPH2, KCNJ12, KIF13A, KIF1C, KLHL31, KLHL38,
KLHL40, KLHL41, LDB3, LDHD, LMOD2, LRRC14B, LRRC2, LRRC20, LRRC39, MAP4, MB, MFN2, MYADML2, MYBPC1, MYBPC2, MYF6, MYH1, MYH2, MYH7, MYL1, MYL2, MYL3, MYLK2, MYO18A, MYO18B,
MYOM1, MYOM2, MYOM3, MYOT, MYOZ1, MYOZ2, MYPN, NDUFS1, NEB, NFE2L1, NMRK2, NRAP, NT5C1A, OBSCN, OGDH, OPTN, PACSIN3, PADI2, PDE4DIP, PDLIM3, PEBP4, PERM1, PFKM, PGAM2, PGM1,
PHKA1, PLEKHM2, PLN, PLPP7, PPDPFL, PPP1R12B, PPP1R3A, PPP1R3C, PRKACA, PRKAG3, PROB1, PTP4A3, PYGM, RBM24, RP11-766F14.2, RPL3L, RPL7P3, RYR1, S100A1, SCN1B, SCN4A, SEMA6C, SGCA, SGCG, SH3BGR,
SHISA4, SLC25A12, SLC25A4, SLC41A1, SLN, SMCO1, SMPX, SMTNL1, SMTNL2, SMYD1, SNTA1, SPEG, SRL, STAC3, STYXL2, SVIL, SYNM, SYNPO, SYNPO2L, SYPL2, TACC2, TCAP, TCEA3, TMEM38A, TMEM52,
TMOD4, TNNC1, TNNC2, TNNI2, TNNT1, TNNT3, TOM1L2, TPM2, TRDN, TRIM54, TRIM63, TRIP10, TTN, TXLNB, UBR3, UCP3, UNC45B, USP13, VGLL2, WI2-1896O14.1, XIRP1, XIRP2, YBX3, YIPF7, ZBTB47
